Gene list: regulation of GTPase activity (GO:0043087)
Species: Danio rerio
Database: FishEnrichr library GO Biological Process GeneRIF
Set type: genes linked to the term through PubMed papers that mention both

Genes (10):
rac1a, grk3, sox10, ppardb, bmper, bbs4, s1pr2, cep131, rgs2, arl13b
